# enlarged epididymis

Organism: Mus musculus (genes given as human orthologs)
Source: Harmonizome dataset MPO Gene-Phenotype Associations
Set type: phenotype
Association: gene-phenotype associations from phenotyping studies of knockout mice
Measurement: association by various assays depending on phenotype

increase in the average size of the elongated structure connected to the posterior surface of the testis that transports, stores, and matures spermatozoa between testis and vas deferens (Mammalian Phenotype Ontology, MP_0004931)

Genes (7):
- NR0B2 (nuclear receptor subfamily 0 group B member 2)
- FOXI1 (forkhead box I1)
- CXCR2 (C-X-C motif chemokine receptor 2)
- CHST8 (carbohydrate sulfotransferase 8)
- SLC22A5 (solute carrier family 22 member 5)
- LHCGR (luteinizing hormone/choriogonadotropin receptor)
- HEXB (hexosaminidase subunit beta)

Link: http://www.informatics.jax.org/searches/Phat.cgi?id=MP:0004931
